Disease: epithelioid sarcoma
Species: Rattus norvegicus
Database: Rat Genome Database disease ontology annotations
Description: A connective tissue cancer that is characterized by the presence of epithelioid cells forming nodular patterns and has material basis in mesenchymal tissue.
Identifier: DOID:6193
Synonyms: epithelioid cell sarcoma; epithelioid sarcomas
Parent terms: is a sarcoma; is a connective tissue cancer; is a mesenchymal cell neoplasm
Evidence codes: ISO sequence orthology

Genes annotated directly (1):
- Smarcb1 (SWI/SNF related BAF chromatin remodeling complex subunit B1): ISO PMID:19033866
